Organism: Homo sapiens
Source: DisGeNET, all sources
Class: Disease or Syndrome

Score 0.3 or more (1):
- ABCA1 (ATP binding cassette subfamily A member 1)

Score 0.1 to 0.3 (1):
APOA1

Score below 0.1, mostly text-mined (18):
CETP LCAT PLTP AHR APOC2 APOE BMP1 CRP HSD11B1 LDLR LPA LPL PON1 ST8SIA4 MMRN1 ANGPTL3 HDL3 JPH3

Disease: Hypoalphalipoproteinemias
UMLS: C0473527
